# Neonatal herpes

Organism: Homo sapiens
Source: Enrichr library Rare Diseases AutoRIF Gene Lists
Set type: genes associated with a disease
Resource: https://amp.pharm.mssm.edu/geneshot/

Genes (26):
- MPL (MPL proto-oncogene, thrombopoietin receptor)
- MARS1 (methionyl-tRNA synthetase 1)
- UNK (unk zinc finger)
- C3 (complement C3)
- NECTIN1 (nectin cell adhesion molecule 1)
- PIP (prolactin induced protein)
- ERAS (ES cell expressed Ras)
- HMGB1 (high mobility group box 1)
- CD4 (CD4 molecule)
- TNFRSF14 (TNF receptor superfamily member 14)
- ABR (ABR activator of RhoGEF and GTPase)
- CFP (complement factor properdin)
- TLR3 (toll like receptor 3)
- AFP (alpha fetoprotein)
- POLE (DNA polymerase epsilon, catalytic subunit)
- KIT (KIT proto-oncogene, receptor tyrosine kinase)
- MSN (moesin)
- SRI (sorcin)
- PNN (pinin, desmosome associated protein)
- BAD (BCL2 associated agonist of cell death)
- POR (cytochrome p450 oxidoreductase)
- STAM (signal transducing adaptor molecule)
- KY (kyphoscoliosis peptidase)
- PPCS (phosphopantothenoylcysteine synthetase)
- SRL (sarcalumenin)
- TLE5 (TLE family member 5, transcriptional modulator)
